# Sim2 (single-minded family bHLH transcription factor 2)

Organism: Mus musculus
Source: DoRothEA, low-confidence levels D and E
Confidence scale: A (highest, curated) to E (lowest, predicted from motifs or co-expression)

Confidence E, negative mode of regulation (1):
- Bcl2 (B cell leukemia/lymphoma 2)

Confidence E, positive mode of regulation (19):
Skida1, Prdm11, Casp3, Prkn, Sirt3, Epn3, Cdc42bpg, Pax6, Cyb561d2, Ephb6, Irx5, Hlcs, Slc44a2, Mab21l1, Rassf7, Slc35b4, Iqank1, Or51e1, Relch
